Curated Gene Ontology annotations of one organism
Evidence codes: ISS sequence or structural similarity

mitochondrial matrix (cellular component, GO:0005759)
- Q92429 (Superoxide dismutase [Mn], mitochondrial): located in, ISS

superoxide dismutase activity (molecular function, GO:0004784)
- Q92429: enables, ISS

Organism: Ganoderma microsporum
